Organism: Mus musculus
Source: Gene Ontology annotations
Aspect: biological process
Evidence codes: IEA electronic annotation; ISO sequence orthology

Genes annotated directly (4):
- Gfi1 (growth factor independent 1 transcription repressor): acts upstream of, ISO
- Nfkb1 (nuclear factor of kappa light polypeptide gene enhancer in B cells 1, p105): involved in, IEA; ISO
- Snai1 (snail family zinc finger 1): involved in, IEA; ISO
- Snai2 (snail family zinc finger 2): involved in, IEA; ISO

GO term: negative regulation of vitamin D biosynthetic process
Any process that decreases the rate, frequency or extent of a vitamin D biosynthetic process. Vitamin D biosynthesis is the chemical reactions and pathways resulting in the formation of vitamin D, any of a group of related, fat-soluble compounds that are derived from delta-5,7 steroids and play a central role in calcium metabolism. Specific forms of vitamin D include calciferol (ergocalciferol; vitamin D2) and cholecalciferol (calciol; vitamin D3).
Identifier: GO:0010957
Parent terms: is a negative regulation of steroid biosynthetic process; is a negative regulation of vitamin metabolic process; is a regulation of vitamin D biosynthetic process
Regulates: negatively regulates vitamin D biosynthetic process
